Organism: Homo sapiens
Source: Harmonizome dataset CTD Gene-Chemical Interactions
Set type: chemical
Association: gene-chemical associations by manual literature curation
Measurement: association by literature curation

Genes (10):
CYP2A6, CASP3, SLCO1B1, IL6, TNF, AKT1, PTEN, IL10, IL18, IFNG

Gene list: Biliverdine
Link: http://ctdbase.org/detail.go?type=chem&acc=D001664
